Organism: Homo sapiens
Source: DISEASES (Jensen lab), knowledge channel; confidence from 1 to 5

Genes annotated directly (2):
- OAT (ornithine aminotransferase): confidence 5, MedlinePlus
- CHM (CHM Rab escort protein): confidence 5, MedlinePlus

Further genes annotated to more specific terms (1):
- BEST1 (bestrophin 1)

Term: choroid disease
An uveal disease that is located in the choroid.
Identifier: DOID:1417
Synonyms: choroidal disease; choroid diseases
Parent terms: is a uveal disease
Child terms with annotated genes: autosomal dominant vitreoretinochoroidopathy (1); gyrate atrophy (1); Choroideremia (1)
